Phenotype: abnormal hip joint morphology
Species: Mus musculus
Database: Mouse Genome Informatics, Mammalian Phenotype annotations of single-gene genotypes
Description: any structural anomaly of the multi-axial, ball-and-socket synovial joint between the femur head and the acetabulum of the innominate bone
Identifier: MP:0030829
Synonyms: abnormal acetabulo-femoral joint morphology; abnormal acetabulofemoral joint morphology; abnormal articulatio coxofemoralis morphology; abnormal femoro-acetabular joint morphology; abnormal femoro-iliac joint morphology; abnormal femoroacetabular joint morphology
Parent terms: is a abnormal hindlimb joint morphology; is a abnormal pelvic girdle joint morphology
Child terms with annotated genes: abnormal ischiofemoral ligament morphology (1); abnormal iliofemoral ligament morphology (1); hip dislocation (3); abnormal acetabulum morphology (3); abnormal transverse acetabular ligament morphology (1)

Genes whose perturbation gives this phenotype (3):
- Comp (cartilage oligomeric matrix protein): Comp<tm1Mbri>/Comp<tm1Mbri> PMID:17588960; Comp<tm2.1Mbri>/Comp<tm2.1Mbri> PMID:22006726
- Gsc (goosecoid homeobox): Gsc<tm1Pgr>/Gsc<tm1Pgr> PMID:9533949
- Zeb1 (zinc finger E-box binding homeobox 1): Zeb1<tm2Yhi>/Zeb1<tm2Yhi> PMID:9389660

Further genes annotated to more specific terms (6):
- Ank (progressive ankylosis)
- Ccn3 (cellular communication network factor 3)
- Phex (phosphate regulating endopeptidase homolog, X-linked)
- Idua (iduronidase, alpha-L)
- Hoxc10 (homeobox C10)
- Fign (fidgetin)
